Organism: Homo sapiens
Source: Harmonizome dataset DISEASES Text-mining Gene-Disease Association Evidence Scores
Set type: disease
Association: gene-disease associations from automated text-mining of biomedical literature
Measurement: association by text-mining

Genes (57):
- POMC (proopiomelanocortin)
- HESX1 (HESX homeobox 1)
- IGF1 (insulin like growth factor 1)
- TRH (thyrotropin releasing hormone)
- AVP (arginine vasopressin)
- PROP1 (PROP paired-like homeobox 1)
- PRL (prolactin)
- LHX4 (LIM homeobox 4)
- GHRH (growth hormone releasing hormone)
- GNRH1 (gonadotropin releasing hormone 1)
- SOX3 (SRY-box transcription factor 3)
- CRH (corticotropin releasing hormone)
- IGFBP3 (insulin like growth factor binding protein 3)
- INS (insulin)
- POU1F1 (POU class 1 homeobox 1)
- LHX3 (LIM homeobox 3)
- GLI2 (GLI family zinc finger 2)
- SLC16A1 (solute carrier family 16 member 1)
- CFC1 (cryptic, EGF-CFC family member 1)
- NODAL (nodal growth differentiation factor)
- HACL2 (2-hydroxyacyl-CoA lyase 2)
- ZIC3 (Zic family zinc finger 3)
- HADH (hydroxyacyl-CoA dehydrogenase)
- RPL22 (ribosomal protein L22)
- PNMA2 (PNMA family member 2)
- CD68 (CD68 molecule)
- SIX6 (SIX homeobox 6)
- SYP (synaptophysin)
- GCG (glucagon)
- SATB2 (SATB homeobox 2)
- ZIC2 (Zic family zinc finger 2)
- IGFBP1 (insulin like growth factor binding protein 1)
- ACAP3 (ArfGAP with coiled-coil, ankyrin repeat and PH domains 3)
- TNNT1 (troponin T1, slow skeletal type)
- GH1 (growth hormone 1)
- SCG5 (secretogranin V)
- GHR (growth hormone receptor)
- MC2R (melanocortin 2 receptor)
- MNX1 (motor neuron and pancreas homeobox 1)
- IRF6 (interferon regulatory factor 6)
- PIDD1 (p53-induced death domain protein 1)
- ADGRV1 (adhesion G protein-coupled receptor V1)
- IGFBP6 (insulin like growth factor binding protein 6)
- ABCC8 (ATP binding cassette subfamily C member 8)
- WIPF2 (WAS/WASL interacting protein family member 2)
- KCNJ11 (potassium inwardly rectifying channel subfamily J member 11)
- PRTN3 (proteinase 3)
- CTLA4 (cytotoxic T-lymphocyte associated protein 4)
- SULT2A1 (sulfotransferase family 2A member 1)
- SLC25A16 (solute carrier family 25 member 16)
- SEM1 (SEM1 26S proteasome subunit)
- SHH (sonic hedgehog signaling molecule)
- GCK (glucokinase)
- LGALS3 (galectin 3)
- GHRL (ghrelin and obestatin prepropeptide)
- IGFBP5 (insulin like growth factor binding protein 5)
- CYP21A2 (cytochrome P450 family 21 subfamily A member 2)

Gene set: panhypopituitarism
